Set: torticollis
Species: Homo sapiens
Database: Harmonizome dataset HPO Gene-Disease Associations
Link: http://compbio.charite.de/hpoweb/showterm?id=HP:0000473
Set type: phenotype
Association: gene-phenotype associations by mapping disease genes to disease phenotypes
Measurement: association by data aggregation

Genes (22):
SGCE, CP, ANO3, TRPV4, MAPT, SYNGAP1, PNKD, ATP1A3, THAP1, TOR1A, COL6A3, GCH1, TGM6, SCP2, COLEC11, GNAL, ATP13A2, COL6A2, DRD2, TUBB4A, PRKRA, COL6A1
